Organism: Homo sapiens
Source: Harmonizome dataset PhosphoSitePlus Substrates of Kinases
Set type: kinase
Association: substrate-kinase associations from low-throughput or high-throughput phosphoproteomics data
Measurement: association by data aggregation

Genes (8):
SNCB ADAM17 FBXW7 NPM1 SNCA YWHAE CALU CPAP

Set: PLK2
polo-like kinase 2. The protein encoded by this gene is a member of the polo family of serine/threonine protein kinases that have a role in normal cell division. This gene is most abundantly expressed in testis, spleen and fetal tissues, and its expression is inducible by serum, suggesting that it may also play an important role in cells undergoing rapid cell division. Alternatively spliced transcript variants encoding different isoforms have been found for this gene. [provided by RefSeq, Nov 2011] (NCBI Entrez Gene Database, 10769)
Link: http://www.ncbi.nlm.nih.gov/gene/10769
